# ITCH

Organism: Homo sapiens
Source: Harmonizome dataset Pathway Commons Protein-Protein Interactions
Set type: interacting protein
Association: protein-protein associations from low-throughput or high-throughput protein-protein interaction data
Measurement: association by data aggregation

itchy E3 ubiquitin protein ligase. This gene encodes a member of the Nedd4 family of HECT domain E3 ubiquitin ligases. HECT domain E3 ubiquitin ligases transfer ubiquitin from E2 ubiquitin-conjugating enzymes to protein substrates, thus targeting specific proteins for lysosomal degradation. The encoded protein plays a role in multiple cellular processes including erythroid and lymphoid cell differentiation and the regulation of immune responses. Mutations in this gene are a cause of syndromic multisystem autoimmune disease. Alternatively spliced transcript variants encoding multiple isoforms have been observed for this gene. [provided by RefSeq, Mar 2012] (NCBI Entrez Gene Database, 83737)

Genes (429):
XRCC6 RPS14 USP7 RPL4 DZIP3 PSMC1 USP9X EIF3H GTF2I DTX3L RPL14 NOD2 PSMC6 NUDT21 PSMD7 WWOX HSPA8 AGO1 RPL18 MRPS35 SMARCC2 CHCHD2 ELAVL1 SMAD6 NFE2
UBA52 TSLIG3A POLR2A FNTA UBE2L6 PSMD10 PSMA6 MAP2K4 EIF3CL PSMD8 UBE2E2 TNRC6B ANP32B CCT2 NT5DC2 THRAP3 NEDD8 TRIM11 LMNB1 SMC3 CMAS USP34 UBE2L3 NPLOC4 POLR2B
KDM1A EIF3M SRC SMARCE1 DHX57 UBE2E3 SF1 H4C6 UFD1 PSMD3 WDR48 AIFM1 TUBB4B PPP1CC GCA SF3B3 RPS15A NEDD9 ARRDC4 ATN1 XIAP UBE2N PSMB9 CUL3 WWP2
PSMA7 TGFBR1 HSPD1 FYN RPL32 EEF1A2 UBE2S RPS2 HNRNPA2B1 COPA GLI1 TICAM2 ARRB1 STAM RTRAF KIF5B HNRNPL FAM151B CYLD HADHA FAF2 EIF3I PSMD14 URI1 CCT4
UBE2D2 RPS12 PSMC5 UBB DCAF1 EGFR PSMD11 SF3B2 LAPTM5 CSNK2A2 ACSL3 SFN KCTD10 RPS11 PSMA4 RPL11 NPM1 RPAP3 DTX1 PPP1CA HNRNPUL1 RPL29 LRRK1 HGS RPL10
IKBKG BAG6 TP53 S100A8 PLEKHA5 PRKACA PIN1 PSMB4 UBAP2 SF3B1 POLR2E DDA1 BECN1 MAVS SUPT4H1 JUN SF3A2 CPSF7 AMOT NQO2 YAP1 TCEAL1 DDX1 H2BC21 PSMD6
SERBP1 H2BC15 EIF3F GTF3C3 TCAF1 H1-2 RPL10A CBL SMURF2 RPLP2 BYSL POLDIP2 BCLAF1 PSMA5 HNRNPU KLF10 NDFIP2 NASP CEP164 TXNIP USP12 RPL36 RIPK1 EIF3A PSMD1
PSMB1 HADHB SMAD2 RPS27L PABPC1 NAP1L1 MYH10 HSPA9 MGRN1 CAV1 PSME3 OBSL1 RPL23 PSMF1 UBR4 TRPV1 DVL3 DDX5 H1-3 DYNLL1 NEDD4L ABCB6 SCNN1A SKIC3 TMED9
KLC2 NRG1 PSMB5 TOLLIP UBE2NL PSMB6 MAMDC2 POLR2C SGK3 RPL22 RPS8 GBA1 POU5F1 ERH H2AJ SF3B4 ANP32A ANKRD13A UBC IRAK2 RPS23 PSMB8 RPL18A MRPL12 UBE2C
SNRPD1 MDM2 UBL4A RPL31 UBE2A SMURF1 DYNC1H1 RPS5 WRNIP1 PSME4 HSPA5 NUMB TP73 RPL7 OGDH HBA2 PQBP1 RPAP2 UBE2D4 SF3A3 CSTF1 PSMD13 LATS1 WDR5 TUBA1A
ARID1A TAX1BP1 RPS3 MAGED1 CAPZA1 CBLC DVL2 RPL27 STAM2 UBE2G1 DDX21 RPS13 CXCL12 SH3GLB1 UBE2T NEDD4 PSMA1 RASSF5 PSMA8 KPNB1 UBE2G2 CDC34 PSMB10 PSMB7 UBE2B
RPS16 SET KCTD3 TP63 WBP2 HSPA6 PSME2 PSMD2 TMED10 CPSF6 UBE2J2 SNRNP200 HTT TMED2 UBE2E1 MYL12A YBX3 PSME1 RIPK2 APBB1 PPP1CB ARR3 SH3GL2 RACK1 DIABLO
WBP4 YBEY TMED7 MAPK8 UBE2D1 UBE2O GAS7 ARRB2 RPS20 TCERG1 UBE2V2 TOM1L1 SNX18 HSPA1B DVL1 BID EIF3E C1QBP RTCB RPS25 SMC1A N4BP1 RPL28 DAZAP1 ZRANB2
TRAF6 ALYREF EIF4EBP3 PSMD4 GPC4 PI4K2A BIRC2 PCBP2 ACSL4 TRPC4 PRPF19 TRPV4 SART3 DDX3X SNX9 SMAD7 SKIC8 SMAD3 LITAF PSMC2 YBX1 PSMD12 HNRNPA1 WWP1 SF3A1
POLR2H ARRDC1 ARHGEF7 SMARCC1 GNAI2 CXCR4 PSMB2 OCLN HNRNPM ARNT IRAK1 RPL30 DAP3 RPL23A SLC25A4 MRPS22 AGO3 MLANA TSR1 RPL27A FAF1 CSNK2A1 NOD1 PSMD9 RPS4X
MRPS28 CAPZB FBXL15 CSNK2B ERBB4 ARRDC3 CFLAR PEG10 RPSA MRPL17 HNRNPAB TMED1 UBR5 CLTC USP13 NUCLEOLIN CCT7 PGGT1B PSMA3 CACYBP VIM PSMA2 RLIM PRPF8 RPL24
EWSR1 UBE2D3 RPS6 RPL8 SPART UBAP2L RNF11 RPS9 SNRNP70 RPL6 PSMD5 ADRB2 WASL RPS27A ATXN3 PRPF40A PTCH1 USP11 MRPS23 RPS19 PSMC3 RPLP0 SCNN1B NOTCH1 PSMC4
PSMB3 TNFRSF10B UBE2K TUBB

Link: http://www.ncbi.nlm.nih.gov/gene/83737
